positive T cell selection
Homo sapiens, miEAA, miRPathDB GO Biological process mature

microRNAs (8):
hsa-miR-125a-5p, hsa-miR-135a-5p, hsa-miR-148a-3p, hsa-miR-199a-3p, hsa-miR-223-3p, hsa-miR-29b-3p, hsa-miR-4313, hsa-miR-451a
